ALDH1B1 (Homo sapiens): relations recorded in curated interaction databases

ALDH1B1 interacts with AARS2 (BioGRID) [PMID 31536960, 34079125]; ABCC6 (BioGRID) [PMID 29704455]; ACAD9 (BioGRID) [PMID 32877691]; ACLY (BioGRID) [PMID 35831314]; ALDH2 (BioGRID) [PMID 31536960, 33961781]; ALDH5A1 (BioGRID) [PMID 26344197]; AMBRA1 (BioGRID) [PMID 30166453, 34769507]; ARMC5 (BioGRID) [PMID 35687106]; ASS1 (BioGRID) [PMID 35271311]; ATL3 (IntAct/BioGRID) [PMID 26496610]; BIRC3 (BioGRID) [PMID 30948266]; BRD7 (BioGRID) [PMID 30940648]; C1QBP (BioGRID) [PMID 32877691]; C7orf50 (IntAct/BioGRID) [PMID 30021884]; CALD1 (BioGRID) [PMID 35271311]; CAPNS1 (BioGRID) [PMID 31536960]; CBX3 (BioGRID) [PMID 35831314]; CCNF (BioGRID) [PMID 36114006]; CDK9 (BioGRID) [PMID 27684187]; CFTR (IntAct/BioGRID) [PMID 26618866, 36012204]; CLIP1 (BioGRID) [PMID 35271311]; CLPP (BioGRID) [PMID 32628020]; CLTC (BioGRID) [PMID 35831314]; COL6A6 (IntAct/BioGRID) [PMID 30021884]; COX8A (BioGRID) [PMID 34079125].
ALDH1B1 interacts with CPPED1 (BioGRID) [PMID 35831314]; CS (BioGRID) [PMID 34079125]; CTDP1 (IntAct/BioGRID) [PMID 31240132]; CUL3 (IntAct/BioGRID) [PMID 21145461, 35563538]; DCTN4 (BioGRID) [PMID 28718761]; DDB1 (BioGRID) [PMID 34769507]; DDX17 (BioGRID) [PMID 35831314]; DDX6 (BioGRID) [PMID 35831314]; DERA (BioGRID) [PMID 35831314]; DHRS4 (IntAct/BioGRID) [PMID 26186194, 28514442, 33961781]; DIABLO (BioGRID) [PMID 31536960]; DNAJC7 (BioGRID) [PMID 35831314]; DSP (BioGRID) [PMID 35831314]; ECH1 (BioGRID) [PMID 31536960]; ECT2 (BioGRID) [PMID 22990118]; EGLN3 (BioGRID) [PMID 26972000]; ELAVL1 (BioGRID) [PMID 35831314]; ELK1 (IntAct/BioGRID) [PMID 31980649]; ESD (BioGRID) [PMID 26344197]; ETFA (BioGRID) [PMID 26344197]; EXOSC10 (BioGRID) [PMID 15231747]; FABP2 (IntAct/BioGRID) [PMID 21988832]; FAF2 (BioGRID) [PMID 26389662]; FBXO6 (BioGRID) [PMID 22268729]; FEM1B (IntAct/BioGRID) [PMID 26186194, 28514442, 33961781].
ALDH1B1 interacts with FH (BioGRID) [PMID 22863883, 31536960]; FKBP5 (BioGRID) [PMID 35271311, 35831314]; FN1 (IntAct/BioGRID) [PMID 19738201]; FSCN1 (BioGRID) [PMID 31298480]; GAPDH (BioGRID) [PMID 35831314]; GART (BioGRID) [PMID 35831314]; GLS (BioGRID) [PMID 31536960]; GNB2 (BioGRID) [PMID 37689310]; GRPEL1 (BioGRID) [PMID 31536960]; H1-2 (BioGRID) [PMID 35831314]; HDAC1 (IntAct/BioGRID) [PMID 26496610]; HEATR3 (BioGRID) [PMID 35271311]; HEXA (BioGRID) [PMID 31536960]; HEXB (BioGRID) [PMID 22863883]; HEXIM1 (BioGRID) [PMID 29845934]; HIBADH (BioGRID) [PMID 26344197]; HIF1A (BioGRID) [PMID 27320910]; HINT2 (BioGRID) [PMID 32877691]; HNRNPA3 (BioGRID) [PMID 35831314]; HNRNPH1 (BioGRID) [PMID 35831314]; HSP90AB1 (BioGRID) [PMID 35831314]; HSPA1A (BioGRID) [PMID 35831314]; HSPA1B (BioGRID) [PMID 35831314]; HSPA2 (BioGRID) [PMID 35831314]; HSPA7 (BioGRID) [PMID 35831314].
ALDH1B1 interacts with HSPD1 (IntAct/BioGRID) [PMID 29568061]; IARS2 (BioGRID) [PMID 31536960]; JUN (IntAct) [PMID 25609649]; KIF20A (BioGRID) [PMID 31586073]; LDHA (BioGRID) [PMID 26344197]; LDHB (BioGRID) [PMID 26344197, 31536960]; LLGL1 (IntAct/BioGRID) [PMID 26496610]; LMNB1 (BioGRID) [PMID 35271311]; LRRK2 (IntAct) [PMID 31046837]; MAP1LC3A (IntAct) [PMID 20562859]; MAP1LC3B (IntAct) [PMID 20562859]; MAP3K7 (IntAct/BioGRID) [PMID 32707033]; MAPK7 (IntAct/BioGRID) [PMID 31980649]; MAPT (IntAct) [PMID 35063084]; MARCHF4 (BioGRID) [PMID 32614325]; MECOM (BioGRID) [PMID 30462309]; MGST3 (IntAct) [PMID 29568061]; MRM1 (BioGRID) [PMID 29568061]; MRPL58 (IntAct) [PMID 20186120]; MTG2 (BioGRID) [PMID 32877691]; MTHFD1 (BioGRID) [PMID 35831314]; MYC (IntAct/BioGRID) [PMID 17314511, 29467282, 36424410]; MYH9 (BioGRID) [PMID 35271311]; MYLK (IntAct/BioGRID) [PMID 32707033]; NDUFB10 (BioGRID) [PMID 31536960].
ALDH1B1 interacts with NR3C1 (BioGRID) [PMID 35124280]; NTRK1 (BioGRID) [PMID 25921289]; OAT (BioGRID) [PMID 26344197]; OFD1 (IntAct/BioGRID) [PMID 26638075]; OGFOD1 (BioGRID) [PMID 22863883]; OGT (BioGRID) [PMID 32994395]; PAFAH1B1 (BioGRID) [PMID 37689310]; PDCD10 (BioGRID) [PMID 22863883]; PDCD6IP (BioGRID) [PMID 26344197]; PDHA1 (BioGRID) [PMID 34079125]; PDIA3 (BioGRID) [PMID 35831314]; PDK1 (IntAct/BioGRID) [PMID 29568061]; PFDN4 (BioGRID) [PMID 31536960]; PGM1 (BioGRID) [PMID 26344197]; PHB1 (BioGRID) [PMID 27025967]; PHGDH (BioGRID) [PMID 35271311]; PITPNM3 (IntAct/BioGRID) [PMID 30021884]; PJA2 (BioGRID) [PMID 35918402]; PLEKHA4 (BioGRID) [PMID 31091453]; PLOD1 (BioGRID) [PMID 35831314]; PPP2R1A (BioGRID) [PMID 31536960]; PRKN (BioGRID) [PMID 35256949, 35509820]; PTPN11 (BioGRID) [PMID 35831314]; PYGB (BioGRID) [PMID 35831314]; RAD23A (BioGRID) [PMID 31536960].
ALDH1B1 interacts with RANBP1 (BioGRID) [PMID 35831314]; RECQL4 (BioGRID) [PMID 29229926]; RER1 (BioGRID) [PMID 35271311]; RHOA (BioGRID) [PMID 31871319]; RHOB (BioGRID) [PMID 31871319]; RHOG (BioGRID) [PMID 31871319]; RNF128 (BioGRID) [PMID 32614325]; RNF139 (BioGRID) [PMID 32614325]; RNFT1 (BioGRID) [PMID 32614325]; RPA1 (BioGRID) [PMID 35831314]; RPL6 (BioGRID) [PMID 26344197]; SECTM1 (IntAct/BioGRID) [PMID 30833792]; SGO1 (IntAct/BioGRID) [PMID 26496610]; SH3BGRL (IntAct/BioGRID) [PMID 31980649]; SLC16A11 (IntAct) [PMID 28666119]; SLC25A28 (IntAct/BioGRID) [PMID 30833792]; SMU1 (BioGRID) [PMID 37689310]; SNX1 (BioGRID) [PMID 35831314]; SOD2 (BioGRID) [PMID 26344197]; SPRTN (BioGRID) [PMID 33567341]; SRP68 (BioGRID) [PMID 26344197]; SSBP1 (BioGRID) [PMID 31536960]; STIP1 (BioGRID) [PMID 26344197]; STXBP2 (BioGRID) [PMID 35831314]; SUFU (IntAct/BioGRID) [PMID 26186194, 28514442, 33961781].
ALDH1B1 interacts with TATDN1 (BioGRID) [PMID 22863883]; TCTN3 (IntAct/BioGRID) [PMID 26638075]; TIPARP (BioGRID) [PMID 35439318]; TOP1 (IntAct/BioGRID) [PMID 30021884]; TRAF6 (BioGRID) [PMID 34769507]; TRAP1 (BioGRID) [PMID 34079125]; TRIM25 (BioGRID) [PMID 35831314]; TRIM29 (BioGRID) [PMID 35831314]; TRIM67 (BioGRID) [PMID 36215168]; TSFM (BioGRID) [PMID 32877691]; TUFM (BioGRID) [PMID 35831314]; TXNRD1 (BioGRID) [PMID 35831314]; UBA1 (BioGRID) [PMID 31536960]; UBC (BioGRID) [PMID 16196087]; UBR7 (BioGRID) [PMID 22863883]; UCHL3 (BioGRID) [PMID 30559450]; UQCRB (BioGRID) [PMID 22939629]; UQCRC2 (BioGRID) [PMID 26344197]; UQCRFS1 (BioGRID) [PMID 26344197]; UQCRQ (BioGRID) [PMID 26344197]; USP11 (BioGRID) [PMID 33567341]; VBP1 (BioGRID) [PMID 31536960]; VPS35 (BioGRID) [PMID 31536960]; WARS1 (BioGRID) [PMID 35831314]; WDR5 (BioGRID) [PMID 33022573].
ALDH1B1 interacts with WWOX (BioGRID) [PMID 30619736]; XPNPEP1 (BioGRID) [PMID 26344197]; XRN2 (BioGRID) [PMID 15231747]; YBX1 (BioGRID) [PMID 35831314]; YWHAE (BioGRID) [PMID 31536960]; YWHAG (BioGRID) [PMID 31536960]; YWHAH (BioGRID) [PMID 31536960]; YWHAZ (BioGRID) [PMID 31536960]; ZDHHC5 (IntAct) [PMID 31402609]; ZNF185 (BioGRID) [PMID 35831314]; ZNF341 (IntAct/BioGRID) [PMID 30021884]; ZNF746 (BioGRID) [PMID 25315684]; ZNRF4 (BioGRID) [PMID 32614325]; ZRANB1 (BioGRID) [PMID 35944360].